GO term: transferase activity
Species: Xenopus laevis
Database: Gene Ontology annotations
Description: Catalysis of the transfer of a group, e.g. a methyl group, glycosyl group, acyl group, phosphorus-containing, or other groups, from one compound (generally regarded as the donor) to another compound (generally regarded as the acceptor). Transferase is the systematic name for any enzyme of EC class 2.
Identifier: GO:0016740
Parent terms: is a catalytic activity
Child terms with annotated genes: transferase activity, transferring one-carbon groups (213); transketolase or transaldolase activity (4); acyltransferase activity (622); glycosyltransferase activity (316); transferase activity, transferring alkyl or aryl (other than methyl) groups (71); transferase activity, transferring nitrogenous groups (27); transferase activity, transferring phosphorus-containing groups (1004); transferase activity, transferring sulphur-containing groups (97); selenotransferase activity (1); molybdopterin molybdotransferase activity (2); microtubule plus end polymerase activity (2); cholesterol-protein transferase activity (4)
Aspect: molecular function
Further genes annotated only to more specific terms: 2318
Evidence codes: IEA electronic annotation

Genes annotated directly: enables, IEA (43):
gsto1.S, pikfyve.L, sms.L, pip4k2a.L, ftcd.L, gmppa.S, alas1.L, pip4k2a.S, gsto2.L, pip5kl1.S, sptlc3.S, srm.L, csk.S, sptlc2.L, alas2.S, mcat.S, pip4k2b.L, pip4k2c.L, fasn.L, pign.S, sptlc3.L, pip4k2b.S, ftcdnl1.L, csk.L, pip5k1b.L,
MGC75760.L, sepsecs.L, tsr3.L, gmppb.S, gcat.L, mtr.L, pip5k1c.S, cdkal1.S, gcat.S, gmppb.L, trpt1.L, alas1.S, pip5k1a.S, gmppa.L, cdk5rap1.L, mcat.L, sptlc2.S, alas2.L
